Organism: Homo sapiens
Source: Harmonizome dataset TargetScan Predicted Conserved microRNA Targets
Set type: microRNA
Association: target gene-microRNA associations predicted using conserved miRNA seed sequences
Measurement: association by computational motif search

Genes (171):
RIPK4, WDFY3, KLHL29, DENND5A, CSMD3, DIPK2A, DNM1L, SRSF2, CSTA, CADM2, MAP3K1, FBXW11, NDEL1, CD40, PDE1C, CDKN1B, FAM81A, MYO5C, COL24A1, TNIK, SNRNP40, RSBN1, CHSY3, LSM12, DENND6A,
PARP9, CHD9, PRSS46P, ACER2, MARCHF5, SRSF1, MEF2C, IKZF4, PCLO, ARID1B, NOLC1, AKAP13, OTULIN, OSGIN2, DTD2, PPARGC1B, STK4, GCLC, SBNO1, ATL2, GRIA2, CREB5, CELF5, RASSF8, ZNF398,
MOXD1, MYH10, ADIPOR2, RARB, TOX, PSME3, CHRD, NRP1, E2F2, FAM222B, GOLM2, GATA4, PUM2, ITGA2, CDC27, SNAPIN, MID2, USP9X, PRRG3, FIBIN, SEMA3F, HSD11B2, FXR1, PRKCE, ANK3,
SLC35F1, MAP2, SH2D2A, RGS3, RNF166, AGAP1, SMIM12, PLS3, FOXA3, RBM14, USP9Y, RAB3GAP2, MASP1, PDPK1, HIF1A, SGCD, ZBTB44, OCLN, RHOV, RBFOX2, UBE2G1, EXT2, NRP2, RTKN2, SETBP1,
DDX3X, PURA, WIPI2, PHC2, GRIPAP1, ZNF148, ENTREP3, CYP27B1, USP12, SCN2B, IGFBP3, FBXO28, NRK, SNX1, RETREG2, TRAF4, SPTLC2, ZNF516, POLD4, BNC2, NFAT5, DCAF11, TAOK1, ZNF609, NOVA1,
GNAL, RS1, CHD3, BRWD3, DCLK1, KCNJ11, ZBED4, JDP2, AIF1L, PHF8, RASSF5, HIF1AN, SGSM1, ZNF24, RORA, BACE1, HNRNPA3, MNT, WNK3, STRN, POLR2F, STK35, GXYLT1, NAV1, PARVA,
SETD6, KIAA0232, PGR, CNST, TTC9, XPO4, TEF, HIPK2, TMC7, ZMAT3, PTPRJ, HNRNPU, KDM7A, ANTXR2, CNP, UCHL5, VANGL1, FBXL20, PSD3, SYT2, GIGYF2

Gene set: hsa-miR-575
microRNA 575. microRNAs (miRNAs) are short (20-24 nt) non-coding RNAs that are involved in post-transcriptional regulation of gene expression in multicellular organisms by affecting both the stability and translation of mRNAs. miRNAs are transcribed by RNA polymerase II as part of capped and polyadenylated primary transcripts (pri-miRNAs) that can be either protein-coding or non-coding. The primary transcript is cleaved by the Drosha ribonuclease III enzyme to produce an approximately 70-nt stem-loop precursor miRNA (pre-miRNA), which is further cleaved by the cytoplasmic Dicer ribonuclease to generate the mature miRNA and antisense miRNA star (miRNA*) products. The mature miRNA is incorporated into a RNA-induced silencing complex (RISC), which recognizes target mRNAs through imperfect base pairing with the miRNA and most commonly results in translational inhibition or destabilization of the target mRNA. The RefSeq represents the predicted microRNA stem-loop. [provided by RefSeq, Sep 2009] (NCBI Entrez Gene Database, 693160)
Link: http://www.targetscan.org/cgi-bin/targetscan/vert_70/targetscan.cgi?mirg=hsa-miR-575
